GO term: inositol-5-diphosphate-1,3,4,6-tetrakisphosphate diphosphatase activity
Species: Saccharomyces cerevisiae S288C
Database: Gene Ontology annotations
Description: Catalysis of the reaction: 5-diphospho-1D-myo-inositol 1,3,4,6-tetrakisphosphate + H2O = 1D-myo-inositol 1,3,4,5,6-pentakisphosphate + H+ + phosphate.
Identifier: GO:0106211
Synonyms: 5-diphospho-myo-inositol 1,3,4,6-tetrakisphosphate diphosphatase activity; 5-diphosphoinositol 1,3,4,6-tetrakisphosphate diphosphatase activity; 5-PP-InsP4 activity
Parent terms: is a inositol diphosphate tetrakisphosphate diphosphatase activity
Aspect: molecular function
Evidence codes: IDA direct assay; IEA electronic annotation; IMP mutant phenotype

Genes annotated directly (1):
- SIW14 (putative tyrosine protein phosphatase SIW14): enables, IDA PMID:29540476; IMP PMID:29540476; IEA
